GO term: fructose-2,6-bisphosphate 2-phosphatase activity
Species: Saccharomyces cerevisiae S288C
Database: Gene Ontology annotations
Description: Catalysis of the reaction: D-fructose 2,6-bisphosphate + H2O = D-fructose-6-phosphate + phosphate.
Identifier: GO:0004331
Parent terms: is a sugar-phosphatase activity
Aspect: molecular function
Evidence codes: IBA biological aspect of ancestor; IEA electronic annotation; IMP mutant phenotype

Genes annotated directly (3):
- FBP26 (fructose-2,6-bisphosphatase): enables, IMP PMID:1322693; IEA; IBA
- PFK27 (6-phosphofructo-2-kinase): enables, IBA
- YLR345W (bifunctional fructose-2,6-bisphosphate 2-phosphatase/6-phosphofructo-2-kinase): enables, IEA; IBA
